X-linked intellectual developmental disorder 108
Homo sapiens, Alliance of Genome Resources disease annotations

A syndromic X-linked intellectual disability characterized by global developmental delay, delayed walking, and poor speech acquisition that has material basis in hemizygous mutation in the SLC9A7 gene on chromosome Xp11.3.

Identifier: DOID:0111844
Synonyms: MRX108; XLID108; X-linked mental retardation 108
Parent terms: is a syndromic X-linked intellectual disability; is a X-linked recessive disease
Evidence codes: IAGP association of genotype and phenotype

Associated genes (1):
- SLC9A7 (solute carrier family 9 member A7): implicated, IAGP
